Gene set: Glutaredoxin
Species: Saccharomyces cerevisiae
Database: YeastEnrichr library InterPro Domains 2019
Set type: genes whose proteins contain a domain or belong to a family

Genes (9):
- GRX3 (monothiol glutaredoxin GRX3)
- GRX7 (glutathione-disulfide reductase GRX7)
- GRX5 (monothiol glutaredoxin GRX5)
- GRX4 (monothiol glutaredoxin GRX4)
- GRX8 (glutathione-disulfide reductase GRX8)
- GRX1 (dithiol glutaredoxin GRX1)
- GRX2 (dithiol glutaredoxin GRX2)
- PRM4 (pheromone-regulated protein PRM4)
- GRX6 (glutathione-disulfide reductase GRX6)
